# NPL6

Organism: Saccharomyces cerevisiae
Source: YeastEnrichr library PPI Hubs BioGRID 2018
Set type: interaction partners of the named gene

Genes (55):
STH1, RTT102, MOT1, HSP104, GPP2, CSH1, MPP10, HTL1, ARP9, DHH1, SPT10, ORC1, RSC6, ARP7, RSC1, RVB1, CMR1, SFH1, ESA1, RSC2, MED7, PIM1, SSB2, RVB2, HHT2,
NPL6, MGR1, PDE2, CSE4, RPN1, SPT21, YNG1, RSC4, REB1, COG6, HSC82, YTA7, GIS2, RPC82, HTA2, ISW1, SSA2, SSA1, HSP82, HHF2, DSN1, RSC9, RSC8, RSC30, RSC58,
RSC3, HHF1, FRD1, HHT1, HTB2
